interleukin-27 receptor activity (GO:0045509)
Homo sapiens, miEAA, GO Annotations indirect mature

microRNAs (97):
hsa-miR-1-3p, hsa-miR-124-3p, hsa-miR-1277-5p, hsa-miR-1303, hsa-miR-134-5p, hsa-miR-142-3p, hsa-miR-190a-3p, hsa-miR-190a-5p, hsa-miR-190b-5p, hsa-miR-192-5p, hsa-miR-20b-3p, hsa-miR-215-5p, hsa-miR-223-3p, hsa-miR-223-5p, hsa-miR-2355-3p, hsa-miR-25-3p, hsa-miR-302c-3p, hsa-miR-3118, hsa-miR-3137, hsa-miR-3164, hsa-miR-3177-5p, hsa-miR-32-5p, hsa-miR-329-3p, hsa-miR-335-5p, hsa-miR-362-3p,
hsa-miR-363-3p, hsa-miR-367-3p, hsa-miR-3908, hsa-miR-3924, hsa-miR-3941, hsa-miR-3942-5p, hsa-miR-4252, hsa-miR-4272, hsa-miR-4328, hsa-miR-4473, hsa-miR-449b-3p, hsa-miR-4501, hsa-miR-4650-3p, hsa-miR-4661-5p, hsa-miR-4703-5p, hsa-miR-4720-3p, hsa-miR-4729, hsa-miR-4766-3p, hsa-miR-4778-5p, hsa-miR-4782-5p, hsa-miR-4789-5p, hsa-miR-4804-3p, hsa-miR-488-5p, hsa-miR-5011-5p, hsa-miR-511-3p,
hsa-miR-512-3p, hsa-miR-516b-5p, hsa-miR-520f-3p, hsa-miR-548a-5p, hsa-miR-548ab, hsa-miR-548ad-5p, hsa-miR-548ae-5p, hsa-miR-548ak, hsa-miR-548am-5p, hsa-miR-548ap-5p, hsa-miR-548aq-5p, hsa-miR-548ar-5p, hsa-miR-548as-5p, hsa-miR-548au-5p, hsa-miR-548av-5p, hsa-miR-548ay-5p, hsa-miR-548b-5p, hsa-miR-548bb-5p, hsa-miR-548c-5p, hsa-miR-548d-5p, hsa-miR-548h-5p, hsa-miR-548i, hsa-miR-548j-5p, hsa-miR-548k, hsa-miR-548l,
hsa-miR-548o-5p, hsa-miR-548p, hsa-miR-548w, hsa-miR-548y, hsa-miR-5589-3p, hsa-miR-559, hsa-miR-5706, hsa-miR-590-3p, hsa-miR-603, hsa-miR-6073, hsa-miR-6074, hsa-miR-615-3p, hsa-miR-6507-3p, hsa-miR-676-3p, hsa-miR-6820-3p, hsa-miR-6867-5p, hsa-miR-7852-3p, hsa-miR-8054, hsa-miR-8485, hsa-miR-892a, hsa-miR-92a-3p, hsa-miR-92b-3p
